# PD132207

Organism: Homo sapiens
Source: Probes & Drugs

Targets (11):
- CHRM1 (cholinergic receptor muscarinic 1): biochemical pActivity 4.8
- CYP2D6 (cytochrome P450 family 2 subfamily D member 6 (gene/pseudogene)): biochemical pActivity 5.4
- DRD1 (dopamine receptor D1): biochemical pActivity 5.55
- DRD2 (dopamine receptor D2): biochemical pActivity 5.3
- FFP: biochemical pActivity 4.25
- HIF1A (hypoxia inducible factor 1 subunit alpha): biochemical pActivity 5.4
- HSD17B10 (hydroxysteroid 17-beta dehydrogenase 10): biochemical pActivity 5.55
- KDM4E (lysine demethylase 4E): biochemical pActivity 4.6
- MAPT (microtubule associated protein tau): biochemical pActivity 4.65
- TDP1 (tyrosyl-DNA phosphodiesterase 1): biochemical pActivity 5.05
- THPO (thrombopoietin): biochemical pActivity 5.3
